Gene list: Lafora disease
Species: Homo sapiens
Database: Enrichr library Rare Diseases GeneRIF Gene Lists
Set type: genes associated with a disease
Resource: https://www.ncbi.nlm.nih.gov/gene/about-generif

Genes (23):
- UBE2N (ubiquitin conjugating enzyme E2 N)
- NNAT (neuronatin)
- AGL (amylo-alpha-1,6-glucosidase and 4-alpha-glucanotransferase)
- PPP1R3D (protein phosphatase 1 regulatory subunit 3D)
- NFU1 (NFU1 iron-sulfur cluster scaffold)
- TYROBP (transmembrane immune signaling adaptor TYROBP)
- PPP1R3C (protein phosphatase 1 regulatory subunit 3C)
- EPM2A (EPM2A glucan phosphatase, laforin)
- PRKAB1 (protein kinase AMP-activated non-catalytic subunit beta 1)
- PKM (pyruvate kinase M1/2)
- NHLRC1 (NHL repeat containing E3 ubiquitin protein ligase 1)
- TP53 (tumor protein p53)
- TRIM32 (tripartite motif containing 32)
- DVL2 (dishevelled segment polarity protein 2)
- DCP1A (decapping mRNA 1A)
- EPM2AIP1 (EPM2A interacting protein 1)
- SQSTM1 (sequestosome 1)
- HIPK2 (homeodomain interacting protein kinase 2)
- STUB1 (STIP1 homology and U-box containing protein 1)
- PRKAB2 (protein kinase AMP-activated non-catalytic subunit beta 2)
- TXN (thioredoxin)
- C9orf72 (C9orf72-SMCR8 complex subunit)
- PYGB (glycogen phosphorylase B)
